Organism: Homo sapiens
Source: Harmonizome dataset GO Biological Process Annotations 2023
Set type: biological process
Association: gene-biological process associations from curated gene annotations
Measurement: association by literature curation

Genes (12):
SLC22A13, PRKAG2, INS, PPARA, FABP3, ADIPOQ, PANK2, UGT1A8, EIF6, NCOR1, PDK4, CAV1

Gene set: regulation of fatty acid metabolic process
Any process that modulates the frequency, rate or extent of the chemical reactions and pathways involving fatty acids. (Gene Ontology, GO_0019217)
Link: http://amigo.geneontology.org/amigo/term/GO_0019217
